# Toll-like Receptor Signaling

Organism: Homo sapiens
Source: miEAA, miRPathDB WikiPathways mature

microRNAs (17):
hsa-miR-132-3p, hsa-miR-143-3p, hsa-miR-146a-5p, hsa-miR-146b-3p, hsa-miR-146b-5p, hsa-miR-181b-2-3p, hsa-miR-2054, hsa-miR-21-5p, hsa-miR-365a-3p, hsa-miR-371b-3p, hsa-miR-3927-5p, hsa-miR-4261, hsa-miR-4286, hsa-miR-451a, hsa-miR-6883-3p, hsa-miR-758-3p, hsa-miR-9-3p
